# polynucleotide adenylyltransferase activity (GO:0004652)

Organism: Caenorhabditis elegans
Source: WormEnrichr library GO Molecular Function AutoRIF
Set type: genes linked to the term through PubMed papers that mention both

Genes (11):
- ccf-1 (CCR4-NOT transcription complex subunit 7)
- ccr-4 (poly(A)-specific ribonuclease)
- cye-1 (G1/S-specific cyclin-E)
- ego-2 (BRO1 domain-containing protein)
- F15E6.3 (Glycine-rich cell wall structural protein)
- fem-3 (Sex-determination protein fem-3)
- gld-1 (Female germline-specific tumor suppressor gld-1)
- gld-2 (Poly(A) RNA polymerase gld-2;polynucleotide adenylyltransferase)
- gld-3 (Defective in germ line development protein 3)
- gld-4 (Poly(A) RNA polymerase gld-4)
- rnp-8 (RRM domain-containing protein)
